Organism: Homo sapiens
Source: Human Phenotype Ontology gene annotations

Genes with this phenotype in their diseases (11):
- ACTC1 (actin alpha cardiac muscle 1): dilated cardiomyopathy 1R (OMIM:613424, 2/2)
- DOLK (dolichol kinase): DK1-CDG (ORPHA:91131, frequent)
- EMD (emerin): dilated cardiomyopathy 3C (OMIM:301163, 3/3)
- FLNC (filamin C): Familial isolated restrictive cardiomyopathy (ORPHA:75249, frequent)
- KIF20A (kinesin family member 20A): Familial isolated restrictive cardiomyopathy (ORPHA:75249, frequent)
- LMNA (lamin A/C): Emery-Dreifuss muscular dystrophy 2, autosomal dominant (OMIM:181350, 1/1)
- MYH7 (myosin heavy chain 7): dilated cardiomyopathy 1S (OMIM:613426, 1/1)
- MYPN (myopalladin): Familial isolated restrictive cardiomyopathy (ORPHA:75249, frequent)
- RPL3L (ribosomal protein L3 like): cardiomyopathy, dilated, 2D (OMIM:619371, 2/2)
- TNNI3 (troponin I3, cardiac type): Familial isolated restrictive cardiomyopathy (ORPHA:75249, frequent)
- TNNT2 (troponin T2, cardiac type): Familial isolated restrictive cardiomyopathy (ORPHA:75249, frequent)

Phenotype: Interstitial cardiac fibrosis
A type of myocardial fibrosis characterized by excessive diffuse collagen accumulation concentrated in interstitial spaces.
Identifier: HP:0031329
Parent terms: is a Myocardial fibrosis
